autosomal dominant nonsyndromic deafness 90
Rattus norvegicus, Alliance of Genome Resources disease annotations

An autosomal dominant nonsyndromic deafness that has material basis in heterozygous mutation in the MYO3A gene on chromosome 10p12.

Identifier: DOID:0070607
Synonyms: Deafness, autosomal dominant 90; DFNA90; HEARING LOSS, AUTOSOMAL DOMINANT 90
Parent terms: is a autosomal dominant nonsyndromic deafness
Evidence codes: IEA electronic annotation

Associated genes (1):
- Myo3a (myosin IIIA): implicated via orthology, IEA based on MYO3A (Hsa)
